acute porphyria
Homo sapiens, Harmonizome dataset DISEASES Text-mining Gene-Disease Association Evidence Scores

A porphyria that has_symptom abdominal pain, has_symptom neuropathy, has_symptom autonomic instability and has_symptom psychosis. (Human Disease Ontology, DOID_3133)

Set type: disease
Association: gene-disease associations from automated text-mining of biomedical literature
Measurement: association by text-mining

Genes (146):
- HMBS (hydroxymethylbilane synthase)
- FECH (ferrochelatase)
- UROD (uroporphyrinogen decarboxylase)
- PPOX (protoporphyrinogen oxidase)
- CPOX (coproporphyrinogen oxidase)
- UROS (uroporphyrinogen III synthase)
- ALAS1 (5'-aminolevulinate synthase 1)
- ALAD (aminolevulinate dehydratase)
- HFE (homeostatic iron regulator)
- ALAS2 (5'-aminolevulinate synthase 2)
- FTH1 (ferritin heavy chain 1)
- FTL (ferritin light chain)
- CYP1A2 (cytochrome P450 family 1 subfamily A member 2)
- HPX (hemopexin)
- TF (transferrin)
- DHX8 (DEAH-box helicase 8)
- AVP (arginine vasopressin)
- CYP2B6 (cytochrome P450 family 2 subfamily B member 6)
- TDO2 (tryptophan 2,3-dioxygenase)
- CAT (catalase)
- SULT2B1 (sulfotransferase family 2B member 1)
- SLC25A37 (solute carrier family 25 member 37)
- SOD2 (superoxide dismutase 2)
- HAMP (hepcidin antimicrobial peptide)
- NPRL3 (NPR3 like, GATOR1 complex subunit)
- ALB (albumin)
- CFAP20 (cilia and flagella associated protein 20)
- ABCB10 (ATP binding cassette subfamily B member 10)
- TST (thiosulfate sulfurtransferase)
- INTS8 (integrator complex subunit 8)
- FAH (fumarylacetoacetate hydrolase)
- PATZ1 (POZ/BTB and AT hook containing zinc finger 1)
- INSC (INSC spindle orientation adaptor protein)
- EIF2AK1 (eukaryotic translation initiation factor 2 alpha kinase 1)
- CTRB1 (chymotrypsinogen B1)
- CNDP2 (carnosine dipeptidase 2)
- HJV (hemojuvelin BMP co-receptor)
- GCOM1 (GCOM1, MYZAP-POLR2M combined locus)
- PC (pyruvate carboxylase)
- PRAMEF9 (PRAME family member 9)
- PPIG (peptidylprolyl isomerase G)
- TFR2 (transferrin receptor 2)
- PROC (protein C, inactivator of coagulation factors Va and VIIIa)
- SUCLA2 (succinate-CoA ligase ADP-forming subunit beta)
- PUS1 (pseudouridine synthase 1)
- CD79A (CD79a molecule)
- CYBRD1 (cytochrome b reductase 1)
- TFRC (transferrin receptor)
- NOL9 (nucleolar protein 9)
- HMOX1 (heme oxygenase 1)
- GRIP1 (glutamate receptor interacting protein 1)
- SLC40A1 (solute carrier family 40 member 1)
- HP (haptoglobin)
- ABCB4 (ATP binding cassette subfamily B member 4)
- HPR (haptoglobin-related protein)
- KIR2DL3 (killer cell immunoglobulin like receptor, two Ig domains and long cytoplasmic tail 3)
- VPS11 (VPS11 core subunit of CORVET and HOPS complexes)
- IFNE (interferon epsilon)
- EIF2S1 (eukaryotic translation initiation factor 2 subunit alpha)
- KYNU (kynureninase)
- ACOT1 (acyl-CoA thioesterase 1)
- KIR2DL1 (killer cell immunoglobulin like receptor, two Ig domains and long cytoplasmic tail 1)
- ABCG2 (ATP binding cassette subfamily G member 2 (JR blood group))
- CYP2E1 (cytochrome P450 family 2 subfamily E member 1)
- POMC (proopiomelanocortin)
- UGP2 (UDP-glucose pyrophosphorylase 2)
- GPX5 (glutathione peroxidase 5)
- GPX4 (glutathione peroxidase 4)
- NARS1 (asparaginyl-tRNA synthetase 1)
- TMPRSS13 (transmembrane serine protease 13)
- CHRD (chordin)
- IREB2 (iron responsive element binding protein 2)
- ABCB7 (ATP binding cassette subfamily B member 7)
- GPX1 (glutathione peroxidase 1)
- ATP6AP1 (ATPase H+ transporting accessory protein 1)
- ASMT (acetylserotonin O-methyltransferase)
- SPTLC1 (serine palmitoyltransferase long chain base subunit 1)
- POR (cytochrome p450 oxidoreductase)
- DECR1 (2,4-dienoyl-CoA reductase 1)
- KRT84 (keratin 84)
- CYP1A1 (cytochrome P450 family 1 subfamily A member 1)
- ALPG (alkaline phosphatase, germ cell)
- CYP2A6 (cytochrome P450 family 2 subfamily A member 6)
- ALPP (alkaline phosphatase, placental)
- ALPL (alkaline phosphatase, biomineralization associated)
- GSR (glutathione-disulfide reductase)
- CKAP5 (cytoskeleton associated protein 5)
- PTF1A (pancreas associated transcription factor 1a)
- CDSN (corneodesmosin)
- CYP2A13 (cytochrome P450 family 2 subfamily A member 13)
- P4HTM (prolyl 4-hydroxylase, transmembrane)
- PEG3 (paternally expressed 3)
- GNRH1 (gonadotropin releasing hormone 1)
- SERPINA7 (serpin family A member 7)
- PRRC2A (proline rich coiled-coil 2A)
- GSTA3 (glutathione S-transferase alpha 3)
- GSTA2 (glutathione S-transferase alpha 2)
- GSTA4 (glutathione S-transferase alpha 4)
- TMBIM4 (transmembrane BAX inhibitor motif containing 4)
- GSTA1 (glutathione S-transferase alpha 1)
- FOXN1 (forkhead box N1)
- DBI (diazepam binding inhibitor, acyl-CoA binding protein)
- CP (ceruloplasmin)
- DPAGT1 (dolichyl-phosphate N-acetylglucosaminephosphotransferase 1)
- STS (steroid sulfatase)
- SEBOX (SEBOX homeobox)
- MAF (MAF bZIP transcription factor)
- IMMT (inner membrane mitochondrial protein)
- MC1R (melanocortin 1 receptor)
- FANCM (FA complementation group M)
- BLM (BLM RecQ like helicase)
- UCP3 (uncoupling protein 3)
- CFL1 (cofilin 1)
- SIRT3 (sirtuin 3)
- TXNRD1 (thioredoxin reductase 1)
- GNE (glucosamine (UDP-N-acetyl)-2-epimerase/N-acetylmannosamine kinase)
- CS (citrate synthase)
- NGB (neuroglobin)
- EREG (epiregulin)
- GBE1 (1,4-alpha-glucan branching enzyme 1)
- AKR1C2 (aldo-keto reductase family 1 member C2)
- MED28 (mediator complex subunit 28)
- JMJD6 (jumonji domain containing 6, arginine demethylase and lysine hydroxylase)
- NFE2 (nuclear factor, erythroid 2)
- NLE1 (notchless homolog 1)
- BTC (betacellulin)
- S100A6 (S100 calcium binding protein A6)
- MLN (motilin)
- IFNA1 (interferon alpha 1)
- EMP1 (epithelial membrane protein 1)
- SHH (sonic hedgehog signaling molecule)
- SLC10A1 (solute carrier family 10 member 1)
- APOC2 (apolipoprotein C2)
- DNMT3B (DNA methyltransferase 3 beta)
- EPO (erythropoietin)
- ACTA1 (actin alpha 1, skeletal muscle)
- CPN1 (carboxypeptidase N subunit 1)
- TYR (tyrosinase)
- APCS (amyloid P component, serum)
- TNFRSF11A (TNF receptor superfamily member 11a)
- RNASEH2A (ribonuclease H2 subunit A)
- HBG2 (hemoglobin subunit gamma 2)
- GAP43 (growth associated protein 43)
- CYB5A (cytochrome b5 type A)
- CA8 (carbonic anhydrase 8 (inactive))
- GOT1 (glutamic-oxaloacetic transaminase 1)
